negative regulation of cytosolic calcium ion concentration (GO:0051481)
Rattus norvegicus, miEAA, GO Annotations indirect mature

microRNAs (3):
rno-miR-17-5p, rno-miR-133a-3p, rno-miR-1-3p
